Organism: Homo sapiens
Source: Alliance of Genome Resources disease annotations
Evidence codes: IAGP association of genotype and phenotype

Associated genes (1):
- AMPD2 (adenosine monophosphate deaminase 2): implicated, IAGP

Disease: pontocerebellar hypoplasia type 9
A pontocerebellar hypoplasia that is characterized by progressive microcephaly, spasticity, seizure and brain atrophy, has material basis in autosomal recessive inheritance of mutation in the AMPD2 gene.
Identifier: DOID:0060278
Synonyms: PCH9
Parent terms: is a pontocerebellar hypoplasia
